Organism: Homo sapiens
Source: miEAA, miRWalk GO mature

microRNAs (113):
- hsa-miR-133b
- hsa-miR-802
- hsa-miR-1301-3p
- hsa-let-7d-5p
- hsa-miR-130b-3p
- hsa-miR-215-5p
- hsa-let-7g
- hsa-miR-222-3p
- hsa-miR-378a-5p
- hsa-miR-196a-3p
- hsa-let-7e-5p
- hsa-miR-16-5p
- hsa-miR-92b-3p
- hsa-miR-92a-3p
- hsa-miR-340-5p
- hsa-miR-338-3p
- hsa-miR-320a-3p
- hsa-miR-30e-3p
- hsa-let-7f-5p
- hsa-miR-186-5p
- hsa-miR-877-5p
- hsa-miR-346
- hsa-miR-361-5p
- hsa-mir-31
- hsa-miR-19a-3p
- hsa-miR-100-5p
- hsa-miR-125a-5p
- hsa-let-7g-5p
- hsa-miR-29a-3p
- hsa-miR-519a-3p
- hsa-miR-199a-5p
- hsa-miR-324-3p
- hsa-miR-181b-5p
- hsa-miR-99b-5p
- hsa-miR-1226-3p
- hsa-miR-374b-5p
- hsa-miR-218-5p
- hsa-miR-10b-5p
- hsa-miR-139-5p
- hsa-miR-877-3p
- hsa-miR-335-5p
- hsa-miR-1296-5p
- hsa-miR-615-3p
- hsa-miR-193b-3p
- hsa-miR-182-5p
- hsa-miR-20a-5p
- hsa-miR-484
- hsa-miR-125b-5p
- hsa-miR-196b-3p
- hsa-miR-1229-3p
- hsa-let-7a-5p
- hsa-miR-23b-3p
- hsa-miR-155-5p
- hsa-miR-221-3p
- hsa-miR-148a-3p
- hsa-miR-195-5p
- hsa-miR-196a-5p
- hsa-miR-106b-5p
- hsa-miR-23a-3p
- hsa-miR-421
- hsa-miR-106b-3p
- hsa-miR-15b-5p
- hsa-miR-132-3p
- hsa-miR-18a-3p
- hsa-miR-519c-3p
- hsa-miR-124-3p
- hsa-miR-26a-5p
- hsa-miR-93-5p
- hsa-miR-17-5p
- hsa-miR-101-3p
- hsa-miR-423-5p
- hsa-miR-149-5p
- hsa-miR-378a-3p
- hsa-miR-93-3p
- hsa-miR-212-3p
- hsa-miR-126-3p
- hsa-miR-99a-5p
- hsa-miR-425-3p
- hsa-miR-503-5p
- hsa-miR-181a-5p
- hsa-miR-30a-5p
- hsa-miR-10a-5p
- hsa-miR-519b-3p
- hsa-miR-1180-3p
- hsa-miR-935
- hsa-miR-21-5p
- hsa-miR-744-5p
- hsa-miR-504-5p
- hsa-miR-17-3p
- hsa-miR-423-3p
- hsa-let-7b
- hsa-miR-1260a
- hsa-miR-26b-5p
- hsa-miR-30c-5p
- hsa-miR-148b-3p
- hsa-miR-192-5p
- hsa-miR-34a-5p
- hsa-miR-302b-5p
- hsa-miR-199a-3p
- hsa-miR-129-5p
- hsa-let-7c-5p
- hsa-miR-455-3p
- hsa-miR-323a-3p
- hsa-miR-1-3p
- hsa-miR-331-3p
- hsa-miR-122-5p
- hsa-miR-98-5p
- hsa-miR-769-3p
- hsa-miR-197-3p
- hsa-miR-19b-3p
- hsa-let-7b-5p
- hsa-miR-375-3p
- hsa-miR-320b

microRNA set: GO0003729 mrna binding
